# nitrilase activity

Organism: Aspergillus nidulans FGSC A4
Source: Gene Ontology annotations
Aspect: molecular function
Evidence codes: IDA direct assay; IEA electronic annotation

Catalysis of the reaction: a nitrile + H2O = a carboxylate + NH4+. Acts on a wide range of aromatic nitriles including (indole-3-yl)-acetonitrile and some aliphatic nitriles, and on the corresponding acid amides.

Genes annotated directly (2):
- ANIA_08238 (uncharacterized protein): enables, IEA
- ANIA_11114 (carbon-nitrogen hydrolase family protein): enables, IDA PMID:18587571

Identifier: GO:0000257
Parent terms: is a hydrolase activity, acting on carbon-nitrogen (but not peptide) bonds, in nitriles
